Organism: Mus musculus
Source: MSigDB 2026.2.Mm, GO biological process

Members (7):
- Adora2b (adenosine A2b receptor)
- Agt (angiotensinogen)
- Kcnb1 (potassium voltage gated channel, Shab-related subfamily, member 1)
- Oxt (oxytocin)
- Oxtr (oxytocin receptor)
- Plcd1 (phospholipase C, delta 1)
- Stx1a (syntaxin 1A (brain))

Set: GOBP_POSITIVE_REGULATION_OF_NOREPINEPHRINE_SECRETION
positive regulation of norepinephrine secretion
Exact source: GO:0010701
